Organism: Macaca mulatta
Source: Gene Ontology annotations
Aspect: biological process
Evidence codes: IEA electronic annotation

Genes annotated directly: involved in, IEA (5):
- TBX5 (T-box transcription factor 5)
- ACE2 (angiotensin converting enzyme 2)
- CNTNAP2 (contactin associated protein 2)
- IRX3 (iroquois homeobox 3)
- AGT (angiotensinogen)

GO term: positive regulation of gap junction assembly
Any process that activates or increases the frequency, rate or extent of gap junction assembly.
Identifier: GO:1903598
Synonyms: up regulation of gap junction assembly; up-regulation of gap junction assembly; upregulation of gap junction assembly
Parent terms: is a positive regulation of cell junction assembly; is a regulation of gap junction assembly
Regulates: positively regulates gap junction assembly
